# AMsoL

Organism: Caenorhabditis elegans
Source: WormBase anatomy annotations

Amphid socket cell, left

Genes expressed here (25):
- alr-1 (Homeobox ARX homolog alr-1): WBPaper00026656 | enriched, WBPaper00061340
- dpy-31 (Zinc metalloproteinase dpy-31): WBPaper00024637 | enriched, WBPaper00065841
- ztf-16 (Zinc finger protein ztf-16): WBPaper00040681 | enriched, WBPaper00061340
- unc-53 (Adapter protein unc-53;Calponin-homology (CH) domain-containing protein): WBPaper00005353
- ver-1 (Protein ver-1): uncertain, WBPaper00005430
- rhr-1 (Ammonium transporter AmtB-like domain-containing protein): WBPaper00006525 | enriched, WBPaper00061340
- rig-1 (neuRonal IGCAM): WBPaper00033047
- daf-6 (SSD domain-containing protein): WBPaper00025237 | enriched, WBPaper00061340; WBPaper00065841
- F44A2.3 (Lipid-binding serum glycoprotein C-terminal domain-containing protein): WBPaper00030985
- itr-1 (Inositol 1,4,5-trisphosphate receptor itr-1): WBPaper00004568 | enriched, WBPaper00061340
- grl-12 (Ground-like domain-containing protein): WBPaper00028754 | enriched, WBPaper00061340; WBPaper00065841
- srsx-30 (G-protein coupled receptors family 1 profile domain-containing protein): WBPaper00053510
- wrt-6 (Warthog protein 6 N-product): WBPaper00003717 | enriched, WBPaper00061340; WBPaper00065841
- grl-2 (Ground-like domain-containing protein): WBPaper00006525 | enriched, WBPaper00061340 | uncertain, WBPaper00028754
- gon-14 (HAT C-terminal dimerization domain-containing protein): WBPaper00024213
- nas-37 (Zinc metalloproteinase nas-37): WBPaper00024579
- mir-235 (ncRNA): WBPaper00042363
- unc-33 (Amidohydrolase-related domain-containing protein;Protein unc-33): WBPaper00004727
- ant-1.4 (ADP/ATP translocase): WBPaper00031899
- srab-8 (Serpentine Receptor, class AB (Class A-like)): WBPaper00053510
- mab-31 (Male abnormal protein mab-31): WBPaper00036735
- hlh-29 (BHLH domain-containing protein): WBPaper00029063
- lite-1 (High-energy light unresponsive protein 1): WBPaper00046411 | enriched, WBPaper00061340
- srh-270 (Serpentine Receptor, class H): partial, WBPaper00053510
- grd-15 (Ground-like domain-containing protein): WBPaper00006525 | enriched, WBPaper00061340

Genes expressed here: WBPaper00006525 (11):
pqbp-1.1, grl-6, enol-1, egl-19, mask-1, abt-4, grl-10, ZK792.4, grl-17, srp-2, sru-19

Genes expressed here: enriched, WBPaper00061340 (211):
acr-14, acs-20, acy-4, adt-2, aman-3, arrd-10, arx-1, arx-4, atn-1, B0198.3, bcl-11, best-13, brp-1, bus-18, C01A2.2, C01B10.9, C07A9.5, C07D8.5, C09F5.1, C09G1.4, C09G9.3, C09G9.5, C27A7.8, C29E4.15, C30H6.5,
C34B2.11, C34B2.9, C34B4.3, C34C6.3, C39D10.7, C43F9.11, C46H11.3, C54D10.10, C56C10.6, cdh-12, cdr-4, ceh-37, clc-8, clp-7, cnc-10, cnnm-1, col-187, col-75, ctg-1, cut-4, cutl-12, cutl-16, cutl-26, cyp-33E2, cyp-34A8,
D2092.8, dbd-20, dbn-1, dhs-20, egl-18, elt-6, exc-12, F01G10.10, F01G10.9, F08G2.8, F09A5.2, F09C6.11, F09C6.12, F10E9.11, F13C5.3, F13H10.6, F13H6.5, F14F9.8, F14H12.3, F15A8.1, F16F9.3, F20G2.3, F22B7.1, F23F1.6, F26F12.5,
F28H7.8, F32A5.4, F32B4.8, F35B12.9, F35C11.7, F35G2.1, F45D3.1, F46C8.8, F47E1.2, F48C5.2, F52C9.5, F52E1.5, F53A10.2, F53H4.3, F55C9.14, F55F8.8, F58E6.11, F59B10.5, F59E11.7, fbxb-101, fbxb-56, fkb-7, fmil-1, fmo-4, gad-3,
gap-2, glam-5, glb-1, gldi-7, gly-3, gly-6, gly-8, gpa-12, gpx-5, grd-5, grd-6, grd-7, grl-1, gst-33, gst-5, hog-1, hsp-43, ifa-1, ifa-4, K01A2.5, K03A11.5, K09B3.1, let-23, lgc-33, lin-24,
lips-10, lntl-1, M163.6, M163.7, M88.3, M88.4, magu-4, mam-4, mec-8, mig-39, mlt-7, msa-1, nhr-136, nhr-154, nhr-162, nhr-183, nhr-23, nhr-31, nhr-61, nhr-62, npax-2, nxnr-1, oac-40, otpl-1, pdi-2,
pept-2, plc-3, plst-1, pqn-74, ptr-20, R04B3.1, R05A10.2, R05D3.9, R07G3.8, rhi-1, rom-2, sas-4, slt-1, sma-2, spp-24, srbc-1, srg-23, srlf-1, srx-45, sssh-1, sym-2, T01C8.2, T01D3.3, T03F7.7, T04C12.11,
T04G9.4, T05H4.4, T09B9.1, T14B4.5, T20F5.4, T23F4.2, T23F6.5, tag-325, tag-77, tep-1, tkr-3, toh-1, ttx-1, tyr-2, unc-23, vab-9, vha-5, W04H10.6, Y22D7AL.6, Y32H12A.1, Y38A10A.11, Y41G9A.5, Y42G9A.2, Y45F10A.7, Y48G1BL.7,
Y57A10A.24, Y57E12AR.1, Y71G12B.17, Y73F8A.32, zak-1, ZC449.5, zipt-2.2, ZK185.4, ZK402.3, ZK643.2, ZK909.3

Genes expressed here: enriched, WBPaper00061340; WBPaper00065841 (79):
dbd-15, lpr-1, C06G1.1, col-174, dbd-7, abcx-1, lpr-5, spi-1, C49H3.16, col-14, Y18H1A.9, atf-8, H10E21.4, col-113, cpn-2, T16G1.2, spp-13, cutl-29, C07E3.10, B0403.5, C18D11.1, K03H9.3, ptr-16, cuti-1, col-109,
C06E7.4, dhs-5, M03E7.2, ceh-43, F39D8.3, cutl-4, cutl-20, F56B3.2, ptr-17, oac-46, lgc-27, C16B8.2, col-97, F58E6.13, hpo-36, R02E4.3, abu-12, elf-1, W06A11.1, col-34, cutl-17, F57F5.3, cutl-24, mua-3, bus-10,
F32D8.7, T13C2.2, mlt-9, col-48, lpr-3, Y105E8A.13, blmp-1, lpr-4, cutl-21, cpg-22, Y54F10AM.6, agmo-1, Y32G9B.1, col-111, jud-4, lin-26, C15F1.2, R102.11, lips-3, abch-1, lpr-6, Y71G12B.25, che-14, dyf-4, cutl-9,
hhat-1, bus-24, F59F5.7, bed-3

Genes expressed here: enriched, WBPaper00065841 (117):
- aagr-4 (Glycoside hydrolase family 31 N-terminal domain-containing protein)
- abu-13 (Activated in Blocked Unfolded protein response)
- acn-1 (Inactive angiotensin-converting enzyme-related protein)
- acs-3 (Long-chain-fatty-acid--CoA ligase)
- atf-2 (Transcription factor atf-2)
- B0393.5 (Nidogen)
- C01B10.11 (DUF7596 domain-containing protein)
- C05D9.4 (uncharacterized protein)
- C08G9.2 (uncharacterized protein)
- C11H1.5 (thrombospondin type-1 domain-containing protein)
- C11H1.9 (CRAL-TRIO domain-containing protein)
- C26B9.3 (uncharacterized protein)
- C30G12.4 (uncharacterized protein)
- C34C12.6 (CRAL-TRIO domain-containing protein C34C12.6)
- C35A11.2 (uncharacterized protein)
- C36B7.5 (Apple domain-containing protein)
- C52G5.2 (THAP4-like heme-binding beta-barrel domain-containing protein)
- cdh-3 (Cadherin-3)
- ceh-30 (Homeobox protein ceh-30)
- col-105 (Nematode cuticle collagen N-terminal domain-containing protein)
- col-154 (Nematode cuticle collagen N-terminal domain-containing protein)
- col-173 (Nematode cuticle collagen N-terminal domain-containing protein)
- col-177 (Col_cuticle_N domain-containing protein)
- col-186 (Nematode cuticle collagen N-terminal domain-containing protein)
- col-33 (Nematode cuticle collagen N-terminal domain-containing protein)
- col-61 (Nematode cuticle collagen N-terminal domain-containing protein)
- col-68 (Nematode cuticle collagen N-terminal domain-containing protein)
- col-69 (Nematode cuticle collagen N-terminal domain-containing protein)
- col-89 (Nematode cuticle collagen N-terminal domain-containing protein)
- cpg-23 (BPTI/Kunitz inhibitor domain-containing protein)
- cutl-28 (CUTiclin-Like)
- cutl-8 (ZP domain-containing protein)
- dbd-14 (DB domain-containing protein)
- dbd-5 (uncharacterized protein)
- dbd-8 (DB domain-containing protein)
- dbd-9 (DB domain-containing protein;uncharacterized protein)
- dex-1 (Dendrite extension defective protein 1)
- dhs-16 (3beta-hydroxysteroid dehydrogenase dhs-16)
- dpy-13 (Cuticle collagen dpy-13)
- eat-20 (Abnormal pharyngeal pumping eat-20)
- F01D5.6 (TPM domain-containing protein)
- F10D11.6 (BPI1 domain-containing protein;Lipid-binding serum glycoprotein C-terminal domain-containing protein)
- F18E9.4 (uncharacterized protein)
- F33A8.7 (Neuropeptide-Like Protein)
- F33D4.6 (DUF4794 domain-containing protein;aECM cysteine-cradle domain-containing protein)
- F36H1.11 (uncharacterized protein)
- F44E2.4 (LDL receptor domain-containing protein)
- F46G11.2 (uncharacterized protein)
- F56D3.1 (Apple domain-containing protein)
- F57G12.2 (C2H2-type domain-containing protein;Spt4 domain-containing protein)
- fshr-1 (G-protein coupled receptors family 1 profile domain-containing protein)
- grd-12 (Ground-like domain-containing protein)
- grd-16 (Ground-like domain-containing protein)
- grh-1 (GRHL1/CP2 C-terminal domain-containing protein;Grainyhead-like protein 1 homolog;Grh/CP2 DB domain-containing protein)
- grl-18 (Ground-like domain-containing protein)
- H03E18.1 (Apple domain-containing protein)
- hil-7 (Histone H1)
- igcm-1 (B-cell receptor CD22-like)
- K02G10.15 (Neuropeptide-Like Protein)
- K12G11.6 (BPTI/Kunitz inhibitor domain-containing protein)
- let-4 (Leucine-rich repeat-containing protein let-4)
- let-653 (Protein let-653)
- lgc-21 (Neurotransmitter-gated ion-channel ligand-binding domain-containing protein)
- lin-42 (PAS domain-containing protein;Period protein homolog lin-42)
- lipl-6 (Partial AB-hydrolase lipase domain-containing protein)
- lips-7 (LIPaSe related;Triacylglycerol lipase)
- lips-9 (LIPaSe related)
- lon-8 (Protein lon-8)
- ltd-1 (Lim and transglutaminase domain protein ltd-1)
- M03F4.6 (EB domain-containing protein)
- mab-7 (Protein male abnormal 7)
- mam-5 (MAM domain-containing protein)
- mam-8 (MAM domain-containing protein)
- mboa-1 (O-acyltransferase)
- mlt-8 (uncharacterized protein)
- mltn-13 (MLt-TeN (mlt-10) related)
- nas-13 (Zinc metalloproteinase nas-13)
- nas-7 (Zinc metalloproteinase nas-7)
- nhr-25 (Nuclear hormone receptor family member nhr-25)
- noah-2 (PAN domain protein)
- nsy-4 (Clc-like protein)
- paqr-3 (Progestin and AdipoQ Receptor family)
- phlp-2 (Protein phosphatase PHLPP-like protein)
- pqn-35 (Prion-like-(Q/N-rich) domain-bearing protein 25)
- ptr-1 (SSD domain-containing protein)
- ptr-10 (SSD domain-containing protein)
- ptr-15 (SSD domain-containing protein)
- ptr-18 (Patched-related protein 18)
- ptr-2 (SSD domain-containing protein)
- ptr-4 (SSD domain-containing protein)
- pugs-4 (C6 domain-containing protein)
- qua-1 (Protein qua-1)
- R03H10.2 (uncharacterized protein)
- R05G9R.1 (uncharacterized protein)
- R07E5.4 (Gamma interferon inducible lysosomal thiol reductase)
- R08A2.5 (START domain-containing protein)
- ram-5 (ZP domain-containing protein)
- rig-4 (Protein sidekick homolog)
- sem-2 (Transcription factor sem-2)
- sqt-3 (Collagen triple helix repeat protein;Cuticle collagen 1)
- sru-27 (Serpentine Receptor, class U)
- suro-1 (Putative carboxypeptidase suro-1)
- T06D8.10 (Peroxidase)
- T17H7.7 (Mucin-5AC)
- T19A5.3 (Atrophin-1 multi-domain protein;DUF148 domain-containing protein)
- T19B10.2 (DUF19 domain-containing protein)
- txdc-12.1 (Thioredoxin domain-containing protein)
- W02F12.8 (Metallothionein)
- W09G12.10 (uncharacterized protein)
- Y38H6A.5 (Activin_recp domain-containing protein;UPAR/Ly6 domain-containing protein)
- Y45F10D.14 (uncharacterized protein)
- Y46G5A.29 (uncharacterized protein)
- Y48G8AL.12 (uncharacterized protein)
- Y48G8AL.16 (FIP (Fungus-Induced Protein) Related;Fungus-induced protein 1)
- Y53F4B.27 (MAM domain-containing protein)
- ZK154.1 (Apple domain-containing protein)
- ZK84.1 (Flocculation protein FLO11)

Identifier: WBbt:0003931
Parent terms: is a amphid socket cell; part of anterior ganglion (ant); part of amphid left sensillum
